Organism: Macaca mulatta
Source: Gene Ontology annotations
Aspect: cellular component
Evidence codes: IBA biological aspect of ancestor; IEA electronic annotation

Genes annotated directly (6):
- ARID1A (AT-rich interaction domain 1A): part of, IBA
- ARID1B (AT-rich interaction domain 1B): part of, IBA
- DPF1 (double PHD fingers 1): part of, IBA
- SMARCB1 (SWI/SNF related, matrix associated, actin dependent regulator of chromatin, subfamily b, member 1): part of, IBA; IEA
- SMARCC1 (SWI/SNF related, matrix associated, actin dependent regulator of chromatin subfamily c member 1): part of, IEA; IBA
- SMARCC2 (SWI/SNF related, matrix associated, actin dependent regulator of chromatin subfamily c member 2): part of, IEA; IBA

Genes annotated directly: part of, IEA (7):
- ACTL6B (actin like 6B)
- DPF3 (double PHD fingers 3)
- SMARCA4 (SWI/SNF related, matrix associated, actin dependent regulator of chromatin, subfamily a, member 4)
- SMARCD1 (SWI/SNF related, matrix associated, actin dependent regulator of chromatin, subfamily d, member 1)
- SMARCD3 (SWI/SNF related, matrix associated, actin dependent regulator of chromatin, subfamily d, member 3)
- SMARCE1 (SWI/SNF related, matrix associated, actin dependent regulator of chromatin, subfamily e, member 1)
- SS18L1 (SS18L1 subunit of BAF chromatin remodeling complex)

GO term: nBAF complex
A SWI/SNF-type complex that is found in post-mitotic neurons, and in human contains actin and proteins encoded by the ARID1A/BAF250A or ARID1B/BAF250B, SMARCD1/BAF60A, SMARCD3/BAF60C, SMARCA2/BRM/BAF190B, SMARCA4/BRG1/BAF190A, SMARCB1/BAF47, SMARCC1/BAF155, SMARCE1/BAF57, SMARCC2/BAF170, DPF1/BAF45B, DPF3/BAF45C, ACTL6B/BAF53B genes. The nBAF complex along with CREST plays a role regulating the activity of genes essential for dendrite growth.
Identifier: GO:0071565
Parent terms: is a SWI/SNF superfamily-type complex
